GO term: chromosome passenger complex
Species: Bos taurus
Database: Gene Ontology annotations
Description: A eukaryotically conserved protein complex that localizes to kinetochores in early mitosis, the spindle mid-zone in anaphase B and to the telophase midbody. It has been proposed that the passenger complex coordinates various events based on its location to different structures during the course of mitosis. Complex members include the BIR-domain-containing protein Survivin, Aurora kinase, INCENP and Borealin.
Identifier: GO:0032133
Synonyms: chromosomal passenger complex; CPC complex
Parent terms: is a microtubule associated complex
Aspect: cellular component
Evidence codes: IBA biological aspect of ancestor; IEA electronic annotation; ISS sequence or structural similarity

Genes annotated directly (4):
- AURKA (aurora kinase A): part of, IBA
- AURKB (aurora kinase B): part of, IEA; IBA
- BIRC5 (baculoviral IAP repeat containing 5): part of, ISS; IBA
- INCENP (inner centromere protein): part of, IEA
